Organism: Rattus norvegicus
Source: Rat Genome Database disease ontology annotations
Evidence codes: ISO sequence orthology

Genes annotated directly (1):
- Kcnd3 (potassium voltage-gated channel subfamily D member 3): ISO from OMIM; ISO from ClinVar PMID:15563876

Disease: Brugada syndrome 9
A Brugada syndrome that has material basis in heterozygous mutation in the KCND3 gene on chromosome 1p13.
Identifier: DOID:0110226
Synonyms: BRGDA9
Parent terms: is a Brugada syndrome; is a autosomal dominant disease
